Set: MLLT1 human tf ARCHS4 coexpression
Species: Homo sapiens
Database: Enrichr library ARCHS4 TFs Coexp
Set type: genes whose expression correlates most with the named gene across public RNA-seq samples
Resource: http://amp.pharm.mssm.edu/archs4

Genes (299):
DNAJC5, NEURL4, KLF16, BTBD2, CTDNEP1, SCRIB, PTPN23, CHD3, TBC1D10B, MGRN1, RABL6, DAZAP1, UBALD1, MTSS2, FBRSL1, TMEM94, KLHL17, ZFAND3, PLXNA1, ATP13A2, USF2, PI4KA, PTOV1, UBA1, APP,
ZNF316, PBX2, ARFGAP1, GBF1, RAB35, PITPNM1, CAMTA2, NDOR1, PRKACA, AGPAT1, TMEM259, NACC2, SYNGAP1, PRPF19, U2AF2, HNRNPUL2-BSCL2, TBC1D9B, SENP3, INPPL1, DLGAP4, SIN3B, CDC34, MTCL2, SNRNP70, MXD4,
EIF4G1, MTA1, ZNF777, NLGN2, SLC25A22, APH1A, PPP1R9B, PKN1, FSCN1, FZR1, ANKRD52, ANAPC2, HNRNPUL2, ULK1, CNOT3, SRRM2, HDAC5, GALNT2, ACAP3, SUPT6H, RAVER1, ARHGEF17, GANAB, THRA, STRN4,
AP2A2, CIZ1, DCAF15, ERF, CHERP, SLC22A17, PRRC2B, MTCH1, RPS6KA4, ZYX, MAP2K2, INTS1, LMTK3, CDC42BPB, NACC1, RNF40, BRSK1, SGSM2, PLPPR2, TOM1L2, AP3D1, CPSF1, PIP4K2B, PHC2, SH3BP5L,
RALGDS, CAPNS1, LMF2, DNM2, ZNF598, SPTAN1, SDF4, CDK16, REPIN1, SREBF2, CSNK1D, POLRMT, MINK1, SYMPK, IRF2BP1, SEC16A, PRR12, NUCB1, RAI1, DCTN1, ZDHHC8, UBQLN4, CLSTN3, ZNF282, CSNK1G2,
AKT1, KDM5C, PLEKHM2, SREBF1, SMARCD1, RING1, GNAI2, AKT1S1, CADM4, CARM1, PACS2, TMEM250, CSNK1E, NCOR2, EEF2, FAM219A, MEN1, KIFC2, ZBTB12, LRFN4, EPN1, KHSRP, GDI1, CHMP4B, NPDC1,
MEGF8, SH3GL1, MAP7D1, MAZ, CD81, HIRA, KLC2, ACIN1, PSMD3, GSK3A, AGAP3, UBTF, DVL3, TMEM184B, ATP13A1, TAOK2, SH2B1, ARHGEF11, SETD1A, SF3A2, CTXN1, UPF1, PRRC2A, DUS1L, DGKZ,
HDGF, NFE2L1, LSM14B, SLC4A2, GNB1, PTPA, HCN2, ARVCF, USP19, WIZ, SF1, SCYL1, CTIF, UBE2M, NELFB, NRXN2, TSC22D4, TTYH3, PACS1, LMNB2, SMARCA4, DAB2IP, CLPTM1, DVL1, CRTC1,
RAB11B, CEP170B, ZNF865, REXO1, ZNF358, VARS1, ADGRL1, EXOC7, ATXN7L3, TFE3, TRAF7, PTBP1, B4GALT2, NDST1, DNAJB2, ADGRB2, SELENON, ARHGDIA, TNRC18, ZER1, RP11-958N24.1, BOP1, PPP1R12C, ZNF768, NISCH,
PRKCSH, EDC4, RFNG, RAB5C, GPC1, PPDPF, ATXN2L, CALM3, ILF3, HNRNPL, TLE5, KMT2B, LZTS2, TNPO2, YKT6, RAB11FIP3, SH3GLB2, PTMS, TRIM28, SBF1, CIC, PNPLA6, RUSF1, MED25, FAM168B,
BCAR1, CLCN7, LLGL1, SPINDOC, CENPB, POM121, SLC2A4RG, SLC25A23, BAG6, HNRNPUL1, PCNX3, PPP6R1, LRP3, SEPTIN9, MPRIP, CLSTN1, DYNLL2, HCFC1, ZC3H7B, STMN3, B4GALNT4, ABL1, ZNF512B, PKD1, TRIM8,
ABR, GNB2, PLXNB2, SKI, DLG4, SZRD1, FBRS, MBD3, MAPK8IP3, EVI5L, GRINA, CLUH, PIK3R2, WDTC1, PIP5K1C, CCAR2, ATP6V0C, GIT1, ZMIZ2, ATN1, SMG5, ADD1, RNF187, FBXL19
